PMC6839454-kca-3-kca190051-s005.xlsx-Sheet1-24 Hr Down
Homo sapiens, Enrichr library Rummagene signatures

Study: PMC6839454
Set type: gene sets mined from supplementary tables of open-access papers
Resource: https://rummagene.com/

Labelled down (856):
AHCYL2, ZNF160, FMOD, MFAP5, DHFR2, SBNO1, EPN2, RFPL2, FUT7, PDLIM3, DYNLT4, PAQR6, TAS2R46, HOXD11, MAPK15, DOCK2, CAPNS2, NIM1K, RWDD3, NEDD1, NIPAL4, TAC4, TIGIT, OSCAR, RBFOX2,
PIP5KL1, ZYG11A, ZNF347, H4C12, CACNB2, SAFB, LPAR5, MNDA, H2AC8, CCM2L, CHURC1-FNTB, GLTPD2, RORC, FAM170B, EIF1AX, QRFP, RPS6KL1, GPBAR1, GUCY1A1, FAM184A, HYPK, SLC45A1, LDHD, FBXO24, LYPD3,
CNN1, THY1, C2CD4B, YBX2, CLDN14, ASIC1, PROC, ZNF728, MCC, JAK3, CRIP1, TUBD1, TSPO2, RGS4, SLC16A6, ASPM, CEACAM7, ARMH1, TMEM177, ZNF284, PNLDC1, ATG4A, RND1, ZNF708, ANKRD24,
RGS10, PSD, CGB5, FGF13, SMPX, TMEM130, FETUB, RS1, KCNF1, CLDN11, LY6K, RASSF6, PSMC3IP, LYNX1, FAM25G, DHFR, TOR2A, KLB, B9D1, TIMD4, CBY3, PTPRB, DYNLT2, STARD5, PEX11G,
RPS4X, KIAA0319, RFPL1, SULT1A4, SH3GL2, NPL, CTSL, CGB8, KREMEN2, SLAMF8, DROSHA, TMEM266, PDCD1LG2, HDGFL2, FBXO32, KCNH2, CAMP, SBSN, ICE2, BRSK2, LRRIQ3, ASB16, RASA4B, GDAP1, MT2A,
APBB1IP, SYNE4, USP43, CEACAM6, CUL7, IL11, GPRC5D, HMX1, OR4F21, DNAI7, RASGRF1, ZNF595, STEAP2, RFESD, SPINK5, MFAP3L, H4C3, HNRNPR, ZNF716, VN1R4, PRKCZ, ZNF490, TTC39B, TAGLN, CNOT4,
SLC16A11, GPR87, ANGPTL8, GPM6B, FOXO4, MAD1L1, NFATC1, NPPC, FCGR2B, BEX1, TSPAN8, CLPB, RABEP1, TNFSF13, CACNA1A, HYAL1, SP6, HBA1, SSX3, CREM, P2RX7, AFP, ZNF286A, SHOX2, DDHD1,
TMEM52, SIX2, SSX5, TLR1, CCR10, TAS2R19, PRSS2, P2RX6, VIPR2, SSX9P, HAUS8, EMILIN1, SLC23A3, IFTAP, IL6ST, ARL9, SLC5A2, OR4F29, CITED1, LCN12, TAS2R20, FANCB, SMARCD3, ZNF221, DPPA3,
SLC7A8, AFAP1L2, B3GAT1, SSX4B, CMKLR2, ZNF334, CYP26C1, GDF9, CENPS, IZUMO4, IL17RE, ENO3, DNAL1, SULT1A1, PSCA, MAP1LC3A, MPL, INAVA, OR7D4, KRTAP2-4, GML, TMEM232, CCDC163, MMP1, TAFA5,
ARL13B, HBA2, CYP2C9, UCHL5, SCN2A, LTBP1, FAM209B, CH25H, SPRR2B, SSX7, GOSR1, MUC1, GNGT1, KIAA0586, PSG4, FXYD1, DRC9, GPAT2, FBXO15, TOMT, SSX8P, TAS2R30, LLGL2, CACNA2D2, ZNF718,
NUDT7, RASD1, PPM1M, MT1X, RFPL4A, SUN2, PSG7, KRT32, CLEC18A, IRF6, ZNF398, NR1H4, ZFYVE19, NUPR2, CTSE, H2AC12, BMP4, SAA4, TMPRSS2, COL13A1, UGT3A1, CHEK2, IL18BP, TRAPPC13, CCNA1,
PSG3, FLNB, CCDC81, FST, TNFRSF18, LCE1F, RABL2A, TMEM135, COL11A1, GLYCTK, RHCE, ALDH1L1, ATP1A3, PPM1E, RABGAP1L, HDX, ELANE, SPRR2E, CCK, ZDHHC19, CCDC77, SACK1C, HAUS2, SYAP1, TRPM4,
CTSV, NOSTRIN, CLEC3B, ABHD1, CLEC18C, TAF15, HDAC10, MYL4, TCEANC, SPACA5B, ARPIN, ZMYND10, ART5, UQCRHL, RFPL3, PRSS36, H4C6, ATP8B2, CRYBA2, SCYL1, CALHM2, PCDHGA5, COL17A1, PLA2G1B, H4C8,
ASAH2, SAXO2, RGS16, CFAP141, ABCA2, ARRB2, CCN6, TMEM38A, GTF2H2C_2, LDB3, H2AB1, CYP3A5, CD209, SSUH2, ATG9B, SSX1, FTCD, GPER1, TP53BP1, PSMG4, GPHN, CPN2, AIFM2, TAFA2, NME2P1,
PLAC8, TNK2, ADAM22, SERPINA3, SNURF, CES4A, CD101, RSRC2, MAP2, ALB, CLEC18B, DNAAF8, INKA2, OLFM2, PRSS3, HOXD1, PTAFR, LSMEM2, SELENBP1, PALM, OTP, FNDC11, RAMP2, H2AB3, TMEM191C,
OXT, TAS2R45, GPX2, JOSD2, H4C14, DLX6, RAMP1, OR4F16, GDPD2, SYNGR3, SIRT5, NHERF4, SYN1, ENPP2, FAM185A, STAP1, ITIH4, APLNR, SOAT2, RFTN2, MYH13, FZD3, GALNT4, CYP3A43, TNFRSF11A,
UGT3A2, RGL3, INCA1, BEX2, SPRR2A, ZNF117, HAVCR2, PLEKHG6, HSD11B2, GIP, SLC2A10, MYL7, SLC35F4, GCK, SULT4A1, GLIS1, H4C9, FBLN5, ATP2B3, FOXA2, PDE6G, PAIP2B, STARD3, PODNL1, PCDHGA7,
CDC42EP5, H2AC25, ABTB1, STPG3, LMOD1, SMARCA4, GTF2H2, SDCBP2, TEX38, PDE9A, FNDC5, TNNC2, RBM14, POLE2, TH, LOXL3, BMF, HNMT, PRSS3P2, CA11, PDGFRB, PMEL, GPR155, ZNF732, ATP13A2,
CTU2, DNLZ, KY, PDE2A, H4C2, RFPL4AL1, TSPAN7, ASPSCR1, AURKC, VSIG8, COG2, MYL9, SPRR1B, CENPS-CORT, PTPRN2, GSPT1, SPACA5, TNFSF12, MOB4, DPH5, TRAF5, TIGD3, CORT, NME2, ANXA8L1,
POU3F4, H4C13, RTN1, GRAPL, SULT1A3, NRF1, SLC38A11, SYCE3, SSX4, ST6GALNAC5, ARHGDIB, TRIM69, TAS2R31, POU6F2, CLGN, PMS1, POLR3E, PIK3IP1, H4C5, ZNF865, ROBO1, TBX6, NKAIN4, KLK13, TERT,
CLEC11A, FXYD3, BHMT2, PSG1, TAS2R50, NHLH1, TSGA10, MED24, GPR15, TFF2, FAM209A, KRTAP5-2, GLDN, PRAP1, CTIF, TEKT3, FCGR2A, RELL2, SSX2B, TPSG1, ANXA8, TMEM107, SLC6A12, RABL2B, EGR3,
SPRR2D, LAYN, MEIG1, ZNF665, ZNF726, SCN5A, RBM14-RBM4, NIPAL1, HOMER2, VSTM5, RLN1, TIRAP, MPDU1, CCL19, KRTAP2-3, GALK2, KRTAP2-2, ZMAT4, S100A14, NGLY1, FNTB, TOP1MT, PRPSAP2, ATE1, CPT1C,
EFHD1, PIDD1, PPP1R36, CGB1, NR1I3, UQCRH, NCALD, APOA4, TMEM191B, CCNB3, KRTAP5-10, REEP1, KCNJ8, KCNRG, SULT1C2, ARL6, PRSS57, STRADA, IL36G, CCDC74A, TTYH2, CGB3, H4C1, WNT11, OSR2,
H2AC4, DERL3, NHERF2, COL26A1, DMGDH, ABO, PYHIN1, GDPD1, CACNA1C, CATSPER2, TAC1, SLC30A6, KMT2A, HSPB2, ANK1, CYP2C19, CYB5D2, LHB, PSG8, CCBE1, SMIM8, CSTA, PSG9, ADGRF3, TREX2,
NXT2, ANKRD11, IFT74, LDHC, GGN, PLCXD2, PICK1, HNRNPH2, RAB44, CCDC160, NAP1L2, LRRC49, KIRREL3, FLVCR2, ARHGAP33, GOLGA7B, ASCC1, CYP4F3, TNFSF12-TNFSF13, LCE1E, SYNGR4, H4C11, DPP8, MYCN, GRIA3,
TGFBR3L, BRCC3, UGT1A4, SCARF1, EIF1AY, CD247, KCNJ4, C8G, GRAP, TAS2R43, CCL25, BAALC, DAPL1, CCDC74B, DZIP1, PAN2, AMZ2, UBOX5, LYN, ZMYND15, KYAT1, CHL1, TMEM240, FAM25A, TAS2R36,
FBXO44, MISP, CYP2C18, CEACAM21, CHRDL1, ARSG, TM6SF2, H4C4, TRIM29, FBXL20, LCE1C, BBIP1, DCLK2, WFDC10A, SLC38A9, NUP62CL, NDUFAF5, TEAD2, FHIT, LYRM2, CCDC185, DRC11, PSEN1, WNT3A, SCGN,
CEACAM1, LRRC36, SPRR2G, TFDP2, LRTOMT, KRT16, CFAP157, DUOX1, CFAP210, SLC12A2, DYNC2H1, ETV2, ZNF90, HOXC11, KLRG1, SSX2, PTCD1, DIO1, CHFR, DCTN2, PHF7, FCGR2C, TBCK, RFC1, PSG6,
KCNMB3, ADAM28, MARF1, NUBPL, NKX2-8, TAS2R33, SP9, RUNDC3B, FBXO21, KRT79, PARVB, STX19, TMEM169, TMEM8B, TTYH1, PPEF1, RAB34, PCDHGA8, AKAP14, NDN, KCNK7, CHD3, GJC3, FAM47E-STBD1, WDR83,
GPR19, FANCC, OR4F3, RBP4, ZFPM2, SLC52A2, H2AB2, FAM25C, DPYSL4, RBP1, KRT13, MAPK10, CARS1, NR4A2, CD300C, ZP1, TRIM13, ERN2, CLPSL2, KCNQ4, TMIE, RNF112, SCN3A, CPAP, SP5,
PRRT4, SFTPD, CPNE5, PRSS35, LCE1B, SLC29A3, KRTAP5-7, MATK, FAM3D, CRTAM, SCN4A, PPP1R9B, VPS51, SHC1, WFDC10B, UGT1A3, CPA6, THTPA, SPRR2F, KCNV1, SNX10, CST6, PROCA1, CAMK2D, RSPH9,
ADAMTSL4, DRC5, TROAP, MASTL, APOA1, SSX6P, PDE5A, SULT1A2, GNA14, IKBKE, MDFIC, UGT1A5, ZFAND5, SEMA4G, POC1B-GALNT4, HSD17B3, CGB7, PLPPR5, RPGRIP1, TIE1, PTPRU, NRXN2, TEKT4, KRTAP2-1, H4C15,
NDUFB11, POU2F1, LRCOL1, LRRC24, H4C16, CALB2, WARS2, TNNT2, PRSS1, ITGA7, NME1-NME2, TXNRD3, TMEM218, LZTFL1, PLEKHN1, RLN2, FAM81B, TMEM139, SLC52A1, CARD14, BANK1, CLDN24, SLC25A24, FMO5, RHD,
SCARF2, ZNF286B, RINL, LRRC43, GTF2H2C, CEACAM5, CPEB1, GLRB, MSRA, MATN4, RPRM, SERPINA6, LYNX1-SLURP2, RASA4, TNNC1, RNF212, SLC2A4, AFAP1L1, IFI44L, CD52, FYTTD1, CFAP251, HPX, CGB2, ENKUR,
SLC9A9, FAM47E, ADD2, ISM2, COX6B2, PALM3
